Organism: Saccharomyces cerevisiae S288C
Source: Gene Ontology annotations
Aspect: molecular function
Evidence codes: EXP inferred from experiment; IEA electronic annotation

Genes annotated directly (1):
- ARG82 (inositol polyphosphate multikinase): enables, EXP PMID:16123124; IEA

GO term: 1-phosphatidylinositol-4,5-bisphosphate 3-kinase activity
Catalysis of the reaction: a 1-phosphatidyl-1D-myo-inositol 4,5-bisphosphate + ATP = a 1-phosphatidyl-1D-myo-inositol 3,4,5-trisphosphate + ADP + H+.
Identifier: GO:0046934
Synonyms: phosphatidylinositol-4,5-bisphosphate 3-kinase activity
Parent terms: is a phosphatidylinositol kinase activity
